Organism: Homo sapiens
Source: DSigDB
Evidence: text mining of abstracts

Genes named with it (10):
- SOD1 (superoxide dismutase 1): PMID 22409500, 22409500, 20732427, 23156699, 23026387, 23442630
- XDH (xanthine dehydrogenase): PMID 23829167, 23174561, 20658663, 20406134, 21787689
- SLC7A1 (solute carrier family 7 member 1): PMID 21185058, 19170773, 21979082, 22341355, 22341355, 19055648
- CASP3 (caspase 3): PMID 21864608, 21279443, 22648733, 23861942, 23542321
- ATP1B1 (ATPase Na+/K+ transporting subunit beta 1): PMID 23946686, 21265006, 23000490, 20859062, 23623676
- MPO (myeloperoxidase): PMID 24646269, 21804936, 23174561, 22980838, 22809160, 22552804
- ATP8A2 (ATPase phospholipid transporting 8A2): PMID 24254195, 22709375, 23174561, 22713096, 21254392, 24297928
- CYP2C8 (cytochrome P450 family 2 subfamily C member 8): PMID 24023002, 24023002, 24023002, 21338235, 21338235, 22865094
- CYCS (cytochrome c, somatic): PMID 23517729, 21864608, 24055771, 22143245, 24676101, 20738136
- CDT1 (chromatin licensing and DNA replication factor 1): PMID 24598511, 22677519, 22677519, 24365259, 24365259

Compound: sodium azide
